GO term: 3-chloroallyl aldehyde dehydrogenase activity
Species: Mus musculus
Database: Gene Ontology annotations
Description: Catalysis of the reaction: 3-chloroallyl aldehyde + H2O = 2 H+ + 2 e- + 3-chloroacrylic acid.
Identifier: GO:0004028
Parent terms: is a oxidoreductase activity, acting on the aldehyde or oxo group of donors, NAD or NADP as acceptor
Aspect: molecular function
Evidence codes: IBA biological aspect of ancestor; IDA direct assay; IEA electronic annotation; ISO sequence orthology; TAS traceable author statement

Genes annotated directly (5):
- Aldh1a3 (aldehyde dehydrogenase family 1, subfamily A3): enables, TAS PMID:10906479
- Aldh3a2 (aldehyde dehydrogenase family 3, subfamily A2): enables, IBA; ISO
- Aldh3a1 (aldehyde dehydrogenase family 3, subfamily A1): enables, IBA; ISO; IEA
- Aldh1a2 (aldehyde dehydrogenase family 1, subfamily A2): enables, IDA PMID:12610736
- Aldh1a1 (aldehyde dehydrogenase family 1, subfamily A1): enables, IDA PMID:12610736
